Organism: Homo sapiens
Source: Harmonizome
Protein-protein interactions from low-throughput or high-throughput studies aggregated by Pathway Commons from the following databases: Reactome, NCI Pathways, PhosphoSite, HumanCyc, HPRD, PANTHER, DIP, BioGRID, IntAct, BIND, Transfac, MiRTarBase, Drugbank, Recon X, Comparative Toxicogenomics Database, and KEGG

APP, ITSN2 (LARP6; La ribonucleoprotein domain family, member 6.  (NCBI Entrez Gene Database, 55323))
CADM1 (CRTAM; cytotoxic and regulatory T cell molecule. The CRTAM gene is upregulated in CD4 (see MIM 186940)-positive and CD8 (see CD8A; MIM 186910)-positive T cells and encodes a type I transmembrane protein with V and C1-like Ig domains (Yeh et al., 2008 [PubMed 18329370]).[supplied by OMIM, Feb 2009] (NCBI Entrez Gene Database, 56253))
NRF1, UBC (ARL10; ADP-ribosylation factor-like 10.  (NCBI Entrez Gene Database, 285598))
APP, GABARAPL2, HSPD1, SLC25A4, UBC (BCL2L13; BCL2-like 13 (apoptosis facilitator). This gene encodes a mitochondrially-localized protein with conserved B-cell lymphoma 2 homology motifs. Overexpression of the encoded protein results in apoptosis. Alternatively spliced transcript variants have been observed for this gene. [provided by RefSeq, Jul 2012] (NCBI Entrez Gene Database, 23786))
ATP13A2, EED, NRF1, TSC22D1, UBC (OSTC; oligosaccharyltransferase complex subunit (non-catalytic).  (NCBI Entrez Gene Database, 58505))
UBC (ZNF836; zinc finger protein 836.  (NCBI Entrez Gene Database, 162962))
BAG3, HNF4A, SPRY2, UBC, WRAP73 (RTFDC1; replication termination factor 2 domain containing 1.  (NCBI Entrez Gene Database, 51507))
ELAVL1, HNF4A, NRF1, UBC (SMIM7; small integral membrane protein 7.  (NCBI Entrez Gene Database, 79086))
ELAVL1, IKBKE, UBC (CCDC58; coiled-coil domain containing 58.  (NCBI Entrez Gene Database, 131076))
HNF4A, UBC (AS3MT; arsenite methyltransferase. AS3MT catalyzes the transfer of a methyl group from S-adenosyl-L-methionine (AdoMet) to trivalent arsenical and may play a role in arsenic metabolism (Lin et al., 2002 [PubMed 11790780]).[supplied by OMIM, Mar 2008] (NCBI Entrez Gene Database, 57412))
SPP1 (TMEM168; transmembrane protein 168.  (NCBI Entrez Gene Database, 64418))
UBC (SLC25A39; solute carrier family 25, member 39. SLC25A39 belongs to the SLC25 family of mitochondrial carrier proteins (Haitina et al., 2006 [PubMed 16949250]).[supplied by OMIM, Mar 2008] (NCBI Entrez Gene Database, 51629))
ELAVL1 (FAM120AOS; family with sequence similarity 120A opposite strand.  (NCBI Entrez Gene Database, 158293))
UBD (SNX29; sorting nexin 29.  (NCBI Entrez Gene Database, 92017))
ERG28, NRF1, UBC (HYLS1; hydrolethalus syndrome 1. This gene encodes a protein localized to the cytoplasm. Mutations in this gene are associated with hydrolethalus syndrome. Multiple alternatively spliced variants, encoding the same protein, have been identified. [provided by RefSeq, Oct 2008] (NCBI Entrez Gene Database, 219844))
UBC (ZNF700; zinc finger protein 700.  (NCBI Entrez Gene Database, 90592))
UBC (CPNE9; copine family member IX.  (NCBI Entrez Gene Database, 151835))
APPBP2, UBC (FAM92A1; family with sequence similarity 92, member A1.  (NCBI Entrez Gene Database, 137392))
APP, DISC1, NDE1, NDEL1 (ZNF365; zinc finger protein 365. This gene encodes several isoforms which have different expression patterns and functions. Mutation in this gene is associated with uric acid nephrolithiasis (UAN). Alternatively spliced variants, encoding distinct proteins, have been identified. [provided by RefSeq, May 2010] (NCBI Entrez Gene Database, 22891))
ALDH2, TMEM256 (FAM45B; family with sequence similarity 45, member A pseudogene.  (NCBI Entrez Gene Database, 55855))
UBC (FAM72A; family with sequence similarity 72, member A.  (NCBI Entrez Gene Database, 729533))
UBC (ALPK2; alpha-kinase 2.  (NCBI Entrez Gene Database, 115701))
CASP2, CASP9, MAPK6, UBC (MZB1; marginal zone B and B1 cell-specific protein.  (NCBI Entrez Gene Database, 51237))
NRF1, UBC (ZNF471; zinc finger protein 471.  (NCBI Entrez Gene Database, 57573))
B3GLCT, POFUT2 (THSD4; thrombospondin, type I, domain containing 4.  (NCBI Entrez Gene Database, 79875))
UBC (RFPL4A; ret finger protein-like 4A.  (NCBI Entrez Gene Database, 342931))
ELAVL1 (LDLRAD3; low density lipoprotein receptor class A domain containing 3.  (NCBI Entrez Gene Database, 143458))
UBC (GATSL2; GATS protein-like 2.  (NCBI Entrez Gene Database, 729438))
HNF4A, LSM3, UBC, YWHAE, YWHAG (CEP95; centrosomal protein 95kDa.  (NCBI Entrez Gene Database, 90799))
HNF4A, PLN (TMEM79; transmembrane protein 79.  (NCBI Entrez Gene Database, 84283))

Collection: Pathway Commons Protein-Protein Interactions
